Organism: Homo sapiens
Source: CellMarker 2.0
Tissue: Stomach
Condition: Gastric Cancer

Marker genes (2):
- GAST (gastrin): experiment (PMID 32060101)
- PDX1 (pancreatic and duodenal homeobox 1): experiment (PMID 32060101)

Cell type: Antrum gastric epithelial cell, Stomach, Gastric Cancer
Papers: Single-Cell Genomic Characterization Reveals the Cellular Reprogramming of the Gastric Tumor Microenvironment. Clinical cancer research : an official journal of the American Association for 2020 (PMID 32060101)
